Organism: Homo sapiens
Source: Enrichr library Rare Diseases AutoRIF ARCHS4 Predictions
Set type: genes associated with a disease
Resource: https://amp.pharm.mssm.edu/geneshot/

Genes (200):
ABCD1, ACSL1, ADA2, ADGRE2, ADORA2A, AMPD3, ANXA11, AOAH, AP5B1, APOBR, AQP9, ARAP1, ARHGEF11, ARHGEF2, ARRB2, BCL3, C1QA, C1QC, C3AR1, C5AR1, CAPG, CCR1, CCR5, CCRL2, CD14,
CD163, CD274, CD4, CD68, CEBPB, CH507-9B2.1, CHMP4B, CHST15, CREG1, CSF1R, CTSA, CTSB, CTSD, CTSH, CTSS, CTSZ, CXCL16, CYBA, CYBB, CYP27A1, CYTH1, CYTH4, DHX58, EFHD2, EHBP1L1,
EHD1, ELF4, ELL, EMILIN2, FCER1G, FCGRT, FERMT3, FLVCR2, FMNL1, FTL, GAA, GAK, GBP2, GMIP, GNAI2, GPR84, GRAMD1A, GRINA, GRN, HCK, HCLS1, HELZ2, HK3, HLA-A, HLA-B,
ICAM1, IFI30, IFNGR2, IL10RA, IL13RA1, IL17RA, IL1RN, IL6R, IRAK2, IRF5, ISY1-RAB43, ITGAX, KCNQ1, LACTB, LAMP1, LAP3, LAPTM5, LCP1, LGALS9, LILRA6, LILRB1, LILRB2, LILRB3, LILRB4, LITAF,
LYN, MAN2B1, MAPKAPK2, MGAT1, MMP19, MOB3C, MPEG1, MSC, MX2, MYO1G, MYO9B, NADK, NCF2, NCKAP1L, NFKB1, NFKB2, NFKBIE, NINJ1, NOD2, NPL, NUCB1, OGFR, OSCAR, PACSIN2, PARP10,
PARP12, PFKFB3, PIK3AP1, PIK3R5, PILRA, PIM3, PLAUR, PLEKHM2, PLEKHO1, PLEKHO2, PPM1M, PPP1R18, PRKCD, PSAP, PTAFR, PTPN1, RAB20, RAB35, RAB5C, RAB7B, RAPGEF1, RELB, RHOG, RNF19B, RPS6KA1,
SBNO2, SECTM1, SH3BP1, SIGLEC1, SIGLEC9, SIRPA, SLAMF7, SLC15A3, SLC2A6, SLC43A2, SLC7A7, SMAP2, SOCS3, SPHK1, SPI1, SQOR, SRC, STAB1, STAT5A, STAT6, STK40, STX11, STXBP2, SUSD6, TAP1,
TBXAS1, TCIRG1, TGFB1, TGOLN2, THEMIS2, TICAM1, TLR2, TLR8, TMBIM1, TMEM127, TNFAIP2, TNFRSF14, TNFRSF1B, TNIP1, TOM1, TPP1, TRAF1, TRIM25, TYMP, TYROBP, UNC93B1, VASP, VAV1, WDR81, ZC3H12A

Gene set: Bubonic plague
